GO term: meiotic cytokinesis
Species: Rattus norvegicus
Database: Gene Ontology annotations
Description: A cell cycle process that results in the division of the cytoplasm of a cell after meiosis, resulting in the separation of the original cell into two daughter cells.
Identifier: GO:0033206
Synonyms: cytokinesis after meiosis
Parent terms: is a cytoskeleton-dependent cytokinesis; is a meiotic cell cycle process
Child terms with annotated genes: male meiosis cytokinesis (1); polar body extrusion after meiotic divisions (10)
Aspect: biological process
Evidence codes: ISO sequence orthology

Genes annotated directly (2):
- Actr2 (actin related protein 2): acts upstream of or within, ISO
- Actr3 (actin related protein 3): acts upstream of or within, ISO

Further genes annotated to more specific terms (11):
Cenpv, Fmn2, Mei1, Orc4, Plk1, Rhoa, Shcbp1l, Spire1, Spire2, Washc1, Washc5
